Organism: Mus musculus
Source: Gene Ontology annotations
Aspect: biological process
Evidence codes: IEA electronic annotation; IMP mutant phenotype; ISO sequence orthology

Genes annotated directly (1):
- Arx (aristaless related homeobox): involved in, IMP PMID:22387004; IMP PMID:22570716; IEA; ISO

GO term: intestinal type N enteroendocrine cell differentiation
The process in which relatively unspecialized cells acquire specialized structural and/or functional features of an intestinal type N enteroendocrine cell. Intestinal type N enteroendocrine cells are found in the ileum and jejunum and secrete neurotensin.
Identifier: GO:7770024
Parent terms: is a enteroendocrine cell differentiation; is a intestinal epithelial cell differentiation
